GO term: antigen processing and presentation of polysaccharide antigen via MHC class II
Species: Homo sapiens
Database: Gene Ontology annotations
Description: The process in which an antigen-presenting cell expresses a polysaccharide antigen on its cell surface in association with an MHC class II protein complex.
Identifier: GO:0002505
Synonyms: polysaccharide antigen processing and presentation via MHC class II
Parent terms: is a antigen processing and presentation of peptide or polysaccharide antigen via MHC class II
Aspect: biological process
Evidence codes: IEA electronic annotation; ISS sequence or structural similarity

Genes annotated directly (1):
- ARL8B (ARF like GTPase 8B): involved in, ISS; IEA
